PMC3091668__F5
Homo sapiens, Harmonizome dataset PFOCR Pathway Figure Associations 2024

Putative TCR signal pathway (Pathway Figure Optical Character Recognition, )

Study: PMC3091668
Link: https://pfocr.wikipathways.org/figures/PMC3091668__F5.html
Set type: pathway
Association: protein-pathway associations extracted from figures in published literature
Measurement: association by literature curation

Genes (18):
- ELK1 (ETS transcription factor ELK1)
- ATF2 (activating transcription factor 2)
- ZAP70 (zeta chain of T cell receptor associated protein kinase 70)
- CD4 (CD4 molecule)
- RAF1 (Raf-1 proto-oncogene, serine/threonine kinase)
- GRB2 (growth factor receptor bound protein 2)
- CSK (C-terminal Src kinase)
- BCL10 (BCL10 immune signaling adaptor)
- LAT (linker for activation of T cells)
- CD28 (CD28 molecule)
- CDC42 (cell division cycle 42)
- IK (IK cytokine)
- SRF (serum response factor)
- ITK (IL2 inducible T cell kinase)
- CTLA4 (cytotoxic T-lymphocyte associated protein 4)
- MALT1 (MALT1 paracaspase)
- LCK (LCK proto-oncogene, Src family tyrosine kinase)
- FYN (FYN proto-oncogene, Src family tyrosine kinase)
